actin cortical patch assembly
Candidozyma auris, Gene Ontology annotations

Assembly of an actin cortical patch, a discrete actin-containing structure found at the plasma membrane of fungal cells.

Identifier: GO:0000147
Parent terms: is a cellular component assembly; is a cortical actin cytoskeleton organization; is a actin cortical patch organization
Aspect: biological process
Evidence codes: IEA electronic annotation

Genes annotated directly (2):
- B9J08_000561: acts upstream of or within, IEA
- B9J08_005213: acts upstream of or within, IEA
